Organism: Caenorhabditis elegans
Source: WormEnrichr library GO Molecular Function AutoRIF
Set type: genes linked to the term through PubMed papers that mention both

Genes (100):
acr-19, adr-2, AH9.1, ain-1, ain-2, alg-1, alg-2, atf-6, C25G6.3, ced-3, cep-1, cgh-1, chn-1, cpb-3, cye-1, cyn-4, daf-12, der-2, dmd-3, eef-2, egl-4, egl-43, egl-5, eng-1, era-1,
ergo-1, F15E6.3, fbf-1, fbf-2, fem-3, fog-1, fog-2, fog-3, gld-1, gld-2, gld-3, gld-4, glp-1, gna-2, hbl-1, henn-1, him-3, hip-1, hsp-75, ifet-1, lig-4, lin-14, lin-28, lin-29, lin-3,
lin-33, lin-39, lin-41, lin-42, lin-66, mab-10, mab-3, mbk-2, mep-1, mex-3, mex-5, mex-6, mog-1, mog-4, mog-5, mpk-1, mrpl-36, ndus-8, neg-1, nhr-23, nhr-25, oma-1, oma-2, pab-1, pal-1,
par-4, pie-1, pos-1, puf-3, puf-5, puf-7, puf-8, puf-9, R151.10, R151.8, rde-1, rpm-1, sfa-1, skn-1, skp-1, sop-2, spn-4, sup-26, syp-2, syp-3, taf-4, tra-2, tra-3, Y75B12B.1, zif-1

Gene set: mRNA 3'-UTR binding (GO:0003730)
